Organism: Danio rerio
Source: Alliance of Genome Resources disease annotations
Evidence codes: IEA electronic annotation; TAS traceable author statement

Associated genes (1):
- trnt1 (tRNA nucleotidyl transferase, CCA-adding, 1): implicated via orthology, IEA based on CCA1 (Sce), TRNT1 (Hsa) | implicated, TAS (hg39) PMID:29358286; TAS (hg38) PMID:29358286

Disease: sideroblastic anemia with B-cell immunodeficiency, periodic fevers, and developmental delay
A sideroblastic anemia characterized by onset of severe sideroblastic anemia in the neonatal period or infancy, has material basis in autosomal recessive inheritance of homozygous or compound heterozygous mutation in the TRNT1 gene on chromosome 3p26.
Identifier: DOID:0080209
Synonyms: SIFD
Parent terms: is a autosomal recessive disease; is a primary immunodeficiency disease; is a sideroblastic anemia; is a Fever; is a Developmental Disabilities
